Organism: Xenopus laevis
Source: Gene Ontology annotations
Aspect: biological process
Evidence codes: IMP mutant phenotype; IPI physical interaction; ISS sequence or structural similarity

Genes annotated directly (7):
- lhx1.L (LIM homeobox 1 L homeolog): acts upstream of or within, IMP PMID:12530965
- sox17a.L (SRY-box 17 alpha L homeolog): acts upstream of or within, IMP PMID:12591603
- sox17a.S (SRY-box alpha 17 S homeolog): acts upstream of or within, IMP PMID:12591603
- wnt11b.L (wingless-type MMTV integration site family, member 11B L homeolog): acts upstream of or within, IMP PMID:10751186; IPI with fzd7.L PMID:10862746; IMP PMID:11128985; IMP PMID:18809723; 1 more
- zbtb33.S (zinc finger and BTB domain containing 33 S homeolog): acts upstream of or within, IMP PMID:15543138
- zic2.L (Zic family member 2 L homeolog): acts upstream of or within, IMP PMID:16207750
- zic2.S (Zic family member 2 S homeolog): acts upstream of or within, ISS

Further genes annotated to more specific terms (7):
cxcl12.L, cxcr4.L, cxcr4.S, erbb4.L, p2ry4.L, septin7.L, wdpcp.L

GO term: cell migration involved in gastrulation
The migration of individual cells within the blastocyst to help establish the multi-layered body plan of the organism (gastrulation). For example, the migration of cells from the surface to the interior of the embryo (ingression).
Identifier: GO:0042074
Parent terms: is a ameboidal-type cell migration; part of gastrulation
Child terms with annotated genes: mesoderm migration involved in gastrulation (4); mediolateral intercalation (3)
